Organism: Homo sapiens
Source: DisGeNET, all sources
Class: Neoplastic Process

Score below 0.1, mostly text-mined (11):
MDM2, BRAF, CD6, CDK4, HBEGF, MLANA, MYC, NRAS, PECAM1, SMARCA4, VIM

Disease: Poorly differentiated sarcoma
UMLS: C4041089
